photosensitive trichothiodystrophy
Homo sapiens, Alliance of Genome Resources disease annotations

A trichothiodystrophy characterized by skin that is extremely sensitive to ultraviolet (UV) rays from sunlight.

Identifier: DOID:2960
Synonyms: photosensitive trichothiodystrophies; sulfur-deficient brittle hair syndrome; Tay syndrome; trichothiodystrophy with congenital ichthyosis; trichothiodystrophy with sun sensitivity; TTD-P
Parent terms: is a trichothiodystrophy; is a photosensitivity disease
Child terms with annotated genes: photosensitive trichothiodystrophy 2 (1); photosensitive trichothiodystrophy 3 (1); photosensitive trichothiodystrophy 1 (1)
Evidence codes: IEA electronic annotation

Associated genes (1):
- ERCC2 (ERCC excision repair 2, TFIIH core complex helicase subunit): implicated via orthology, IEA based on Ercc2 (Mmu), RAD3 (Sce), Xpd (Dme)

Further genes annotated to more specific terms (2):
ERCC3, GTF2H5
